# Cul4B-RING E3 ubiquitin ligase complex

Organism: Gallus gallus
Source: Gene Ontology annotations
Aspect: cellular component
Evidence codes: IBA biological aspect of ancestor; IEA electronic annotation; ISS sequence or structural similarity

A ubiquitin ligase complex in which a cullin from the Cul4B subfamily and a RING domain protein form the catalytic core; substrate specificity is conferred by unknown subunits.

Genes annotated directly (6):
- CUL4B (cullin 4B): part of, IBA; IEA
- DDB1 (damage specific DNA binding protein 1): part of, IEA; ISS
- DTL (denticleless E3 ubiquitin protein ligase homolog): part of, IEA; ISS
- RBX1 (ring-box 1): part of, IEA
- WDR77 (WD repeat domain 77): part of, IEA
- WDTC1 (WD and tetratricopeptide repeats 1): part of, IEA

Identifier: GO:0031465
Synonyms: cullin-RING ligase 4B
Parent terms: is a Cul4-RING E3 ubiquitin ligase complex
